Factor: ETV3 (ETS variant transcription factor 3)
Species: Homo sapiens
Database: ChIP-Atlas target genes
Method: ChIP-seq peaks within 5 kb of the transcription start site, averaged over public experiments; at most 1,000 genes are listed

Genes ranked by mean peak score (1000):
CWC25, KPTN, TBL3, RNF151, TRIAP1, RBM42, GPAM, SSNA1, ANAPC2, TRMT61B, NOC4L, DDX51, OXNAD1, DPH3, TRMT44, ACOX3, TSLIG2, NUP153, RLF, POLR3F, DZANK1, IPO11, FBXW7, PPP2R3B, MAGOHB,
ZNF614, MRM3, GLOD4, NDC80, METTL4, EXOSC9, NUP214, RAD18, MAPKAPK5, RPS6KB2, FAM149B1, ECD, FANCD2, TMEM208, FBXL9P, CCDC86, SLC35B1, C1D, CCDC124, UQCC4, UBE4A, ORMDL3, SRSF11, LRRC40, CCDC59,
ADPGK, PINX1, COMMD1, CCT4, ZNG1E, ZNG1C, RRM1, AASDH, SECISBP2, RPL6, PTPN11, ZNG1F, ATXN1L, SLC35F5, COQ7, FRG2C, FAM187A, EFTUD2, DNAAF19, CTDP1, GTF2H3, EIF2B1, SUPV3L1, PWP1, AP2B1,
POMZP3, NPHP1, SRRD, HPS4, PABIR1, CHPF2, ABCF2, ZNF721, PIGG, DHDDS, COPS8, RNPS1, PLAA, IFT74, HDAC6, MRPL55, ZNF576, IRGQ, THUMPD1, CDK11B, SPTLC1, CHLSN, CFAP410, MED9, VPS37A,
CNOT7, CMTR1, TSN, DUS2, DDX28, WDR53, PPIL4, FBXO45, MAGOH, MRPL4, HAUS5, TRMT5, SLC38A6, UBQLN1, NFX1, XPNPEP3, ST13, DNAJB7, BOD1, ACAD9, PFAS, NAT10, GHITM, BDP1, PGBD4,
EMC7, PRKRIP1, RANBP6, POLR1F, USP36, PEX10, MED27, CHMP1B, GTPBP10, TMEM230, NOL10, ZC3H3, SSU72, QTRT2, PSME3, CCDC191, TUBGCP6, LDAH, TFPT, PRPF31, FBXW9, CDK11A, ATRIP, THOC1, PRMT3,
DYNLT2, ERMARD, NOP9, DHRS1, NUP155, PELP1, LANCL2, IDH3B, MECR, PEF1, ZNF2, ZNG1B, TTLL5, ERG28, ZFAND2A, SF3B5, CENPW, FASTKD4, WHR1, DXO, FRG2, AP5S1, DHX40, ABT1, ANAPC10,
ABCE1, CDADC1, ZNF268, TAF9, RAD17, AK6, ICE1, OR6B2, NDUFA10, MTHFSD, AOPEP, STK16, GLB1L, ZFPL1, CATSPERH, RTF2, CDCA5, ANKRD17, RNF139, ZNF133, CCNA2, SKIC8, WDR4, TBP, PSMB1,
DNAJB12, RPS8, NAF1, TRAK2, STRADB, RPIA, MMUT, CENPQ, PURB, CACTIN, UBR4, CHMP4B, CAAP1, DDX49, COPE, MIA3, APTX, TIMM13, TTI1, TBCK, RPRD1B, AIMP1, SRPRA, MED20, BYSL,
FAF1, SAP30BP, RECQL5, PHF7, BAP1, NUP133, BET1, PPWD1, NPAS4, CENPK, ZNF26, RNF141, SMPD4, MZT2B, FDXR, ZNF426, UBAP2, BRMS1, B4GAT1, RMDN3, NCBP2AS2, NCBP2, OAZ3, MRPL9, WASHC5,
NSMCE2, NRAS, MFN2, BLOC1S5, RPL9, LIAS, TRUB1, SNRPC, TAF11, ANKS1A, TFIP11, RNASEH1, DDX19A, SCFD2, WDR74, FBXW2, SKIC2, RNF166, NELFE, CTU2, ZGRF1, LARP7, RFC1, KIF15, KIAA1143,
SPRYD4, MRPS17, ZNRD2, FAM89B, ZNF653, ERCC5, PSMD9, HPD, SNF8, MZT2A, NUFIP1, GPALPP1, WDR75, NUP42, RPL23, SELENOK, SPACA9, AK8, PSMB2, MRPL2, KLC4, RANBP2, GTF3C2, MUL1, RRP1B,
NBPF1, HSF2BP, TMEM147, LRRC57, HAUS2, WFDC3, POLR2K, FBXO43, DNTTIP1, SPTY2D1, DRC8, XAB2, PCP2, DNTTIP2, VPS4B, PPIG, ZC3H18, NELFA, ETFBKMT, EDC3, NDUFB6, ATG16L1, FBXL18, ATG5, FAM156B,
FAM156A, SERP1, EIF2A, FDXACB1, CFAP68, CYP46A1, THAP4, RPUSD2, CCDC32, ATG4B, SLC71A2, PSTK, NDUFV1, TMEM237, PPP4R3A, PKN2, ZNF830, CCT6B, RRP1, ITGB3BP, EFCAB7, CWF19L1, METTL1, EEF1AKMT3, CYP27B1,
TRMT2A, RANBP1, UTP15, ANKRA2, EMC4, ATP9B, WDHD1, SOCS4, CLPTM1L, SDE2, RFT1, TOMM6, SNX32, ZNF805, SNAPC5, SETD3, CCNK, EIF2S2, ZNF34, RPL8, ARPC3, MAP3K7, CCDC88C, ZCRB1, PPHLN1,
SLC25A16, PAK1IP1, CCNI, C6orf52, STK35, VAMP3, U2SURP, TMEM181, PLSCR1, LOC102724594, U2AF1, ETF1, PHF5A, ACO2, ATG7, NRDC, ENDOV, NOLC1, KLHDC4, FCSK, ZC3H13, RPLP2, PIDD1, GHDC, GAN,
CENPBD1P, GPKOW, ARHGEF7, SPHK2, RPL18, SACK1E, PISD, SFSWAP, VCPKMT, KLHL7, GZF1, TPRN, TMEM203, NDOR1, SLC35E1, ZNG1A, TPR, ODR4, ZFP91, UMPS, LPXN, ATAD3B, LONP1, CATSPERD, UBFD1,
EARS2, PUM3, PEX3, ADAT2, POLA1, COX18, ELP5, CTDNEP1, USP16, CCNH, RBM22, SIKE1, MYL12B, RABL3, GTF2E1, ERLIN2, RBM18, MRRF, KDM5A, CCDC77, ZNF778, TEX2, POC1A, XKR7, TRMT10C,
TRMT10A, MTTP, DDX18, ZNF23, RCE1, AP1G1, SMU1, PIGU, CALM2, METTL14, SENP5, HPS5, GTF2H1, GOSR2, TMEM183A, DNAJC30, BUD23, ALG10B, ZNF79, CMSS1, ZNF577, RCAN1, OGDH, DCP1A, ZNF501,
DCAF1, PACRGL, SENP2, TIMM22, SLC71A3P, NIPA2, POLR1H, GUF1, UBE2F, TBCCD1, DNAJB11, NDUFS7, NPM3, HINT3, FGF8, DNAJC16, CASP9, FSIP1, CACYBP, CDCA8, AIRIM, ABCF1, USP20, C9orf78, CCNG2,
ATAD3A, CKAP5, BOD1L1, COPS7A, RECQL4, LRRC14, NME1-NME2, NME1, MRPL44, ZNF846, PDRG1, MBIP, CCAR2, C8orf58, RPF1, BORCS7, OTUD6B, METTL26, RMND1, DCPH1, CDK5RAP2, PIGM, WDR36, STK11IP, POLR2J3,
BLTP1, TBC1D22A, SUGCT, PPP2R5B, MPLKIP, SLC25A53, SMARCAL1, ALG10, IQSEC3, GOLGA1, XRN1, C19orf25, RPS28, NDUFA7, STX18, MAP3K13, ADAT1, PFDN4, CYCS, AFF1, XRCC2, SLC9B1, SIDT2, MRTFA, NGDN,
LAMTOR5, USP42, TSC1, TAF1B, GFI1B, RWDD1, SEC13, INO80C, WWOX, USP14, IRF2BP1, COX7A2L, STX3, INTS12, GSTCD, NXF1, SLC39A3, PHIP, ISY1-RAB43, ISY1, TMEM128, SULT1A4, SULT1A3, SLX1B, SLX1A,
BOLA2B, BOLA2-SMG1P6, BOLA2, RFXANK, MDN1, BORCS8, FZD2, SSBP1, CHMP7, ZNF236, SPATA24, RPL24, PPP1R13L, POLR1G, MNAT1, IPPK, ICE2, IFT56, SLC39A6, CLPB, SREBF2, NUDCD3, SS18L2, SEC22C, MDP1,
CHMP4A, ZNF304, SENP1, PFKM, OXSM, NGLY1, ZNF165, CTBS, VTA1, NMBR, ULK4, PSMG2, NSUN6, CEP76, CLTC, SEC23B, ZNF263, RPL21, RAB8B, PIK3R4, PIH1D2, NKAPD1, MARCHF7, NUF2, RNF44,
CDHR2, PRR3, MKS1, GNL1, ZNF502, CYP4V2, USP8, VMA12, SHOC2, RBM28, RAD51AP1, POLDIP2, MRPS33, DDX19B, FERRY3, BBIP1, EIF1AY, WDR43, GAR1, TMEM222, SLC44A1, RPS3, TXNDC12, GTF2H2C, GOLGA3,
BTF3L4, ARID3B, ARMC8, RTCA, RPS19, NAPG, FAM227B, DTWD1, ADNP, DHX36, RPS7, ALS2, THUMPD3, HUS1, THAP6, MPZL3, MALSU1, UQCC6, GTF2H4, YARS1, TNFAIP3, S100PBP, SLC35A4, APBB3, TMED1,
CLN5, SAMD10, PRPF6, MRPL39, KAT5, CNOT1, PCNX4, DLAT, PDXDC1, HBS1L, ZNF397, THEM4, SESN1, PGGT1B, LENG9, CEP57L1, AQR, MPHOSPH10, MCEE, ARRDC4, GTF2H2C_2, EXO1, QRICH1, VIRMA, SRFBP1,
RPL31, ZFAND3, TPP2, TNFSF13, SENP3, RNMT, NFKBIZ, MIMS1, CRBN, SLC30A9, SNX15, SETD1A, SERINC1, PKIB, KBTBD2, RRP15, NDUFS3, NBN, KBTBD4, NOTCH2NLC, STEEP1, CHURC1-FNTB, CHURC1, TMEM242, OSGIN1,
DPY19L1, COMMD8, C1orf74, TMEM9B, RPSA, PCNP, GPHRA, FBXL17, FAM3C, CCDC174, PPP4R3B, MTF2, MRPL42, RBM15B, NR2C2AP, CD274, ANGEL2, NFKB2, NAA25, SRSF7, ATR, ZNF140, STAT1, MED23, EIF1B,
ANGEL1, PPIL1, MAPK1IP1L, C6orf89, ZNF790, WRN, RBM6, PURG, MRAS, MKLN1, THOC3, TCAIM, POT1, IVNS1ABP, GTF2B, ERICH6, NUP54, DYNLRB2, CHMP3, WDR11, IFT70A, RPL37A, MTX2, COMMD2, ZCCHC4,
RBL1, FAHD2A, TDP2, FRA10AC1, DMAP1, ACOT13, ARL1, WDR18, DDX23, ALKBH3, TMEM106B, NUDT9, HIBCH, RTRAF, FCF1, EIF2D, DPP8, AREL1, TIMM44, SLC36A1, KBTBD6, DERA, CEP135, SMIM15, RMP64,
HMGN1, UFL1, SNRPB, ETV6, CUL5, SCAF11, PYROXD1, MMGT1, ARID2, NOAZFP, ZNF286A, NUP107, MICU2, HSPA9, BRIX1, LRRC8A, KYAT1, EXOC1, SNRPB2, RPL32, ZNF335, RPGRIP1L, RBM26, GFPT1, FTO,
BMS1, ZNF770, RPP38, SEC22B, OPA1, CSTF1, AURKA, MTMR14, KDM8, EIF1AD, BANF1, STX16, CTNNB1, UBA52, UAP1, TLR4, WNT2B, SNRPD1, NSUN4, H3-3B, PRPSAP1, PPP1R11, PARP2, NOTCH2NLA, SEC61G,
RBSN, MTERF1, DTWD2, RPL15, POLR2M, NKIRAS1, ACBD6, YIPF5, RTTN, RFX3, PSMF1, NHP2, KCTD16, GTF2H2, DIO1, TCTN3, PIK3C3, NSA2, GFM2, TM2D1, PAPOLA, ADAR, MIER1, LYPLAL1, CYP51A1,
BBS10, TTC4, ING4, GCA, FBXL12, SNRPE, ZNHIT2, ZNF649, ZNF557, IFT70B, PCM1, LRRC58, FAU, DNAI4, CBLL1, ZNF180, ZNF148, GMFB, FEM1B, E2F6, CCDC150, BIRC2, ZNF337, VPS13B, SCNM1,
LYSMD1, GXYLT1, UBE2I, RAB18, FAM174A, CCDC7, UBB, IARS1, AGA, PDAP1, FBRS, EFCAB14, CWC22, BUD31, YRDC, USPL1, TSPAN31, RAB3C, PGBD2, HMGB1, C1orf122, AGAP2, TIMMDC1, HEMK2, HYAL2,
AURKAIP1, POMP, POLR3B, HARS2, HARS1, FBXO38, EXOSC8, CLDND1, ALG5, ZNF460, DENR, AP3S2, USP49, TM2D3, RGS3, RBM8A, NOB1, LCLAT1, ZBED8, MOB3A, IZUMO4, HERC5, DARS2, CENPL, AAR2,
CDC50A, SMC2, OSBP, CFAP58, TIMM10B, NME6, EIF1, RIMOC1, ARFIP2, RALBP1, PLEK, PIGO, MRPL27, EME1, EDF1, ARGLU1, WDR5, TATDN3, RPS3A, POC5, NSL1, MITD1, GTF3C5, DDX5, TRIP4,
TFAM, RPL27A, ZSCAN31, ZNF367, ZKSCAN3, TSG101, STN1, MRPS14, LTN1, XPO4, TRMO, POLG, MON1B, DPYD, VPS8, METTL21A, CYB5R4, BLOC1S6, TMEM161B, FBXO33, EMC2, CD33, ARIH1, SDHAF3, LRP2BP
